GO term: negative regulation of interleukin-8 production
Species: Sus scrofa
Database: Gene Ontology annotations
Description: Any process that stops, prevents, or reduces the frequency, rate, or extent of interleukin-8 production.
Identifier: GO:0032717
Synonyms: down regulation of interleukin-8 production; down-regulation of interleukin-8 production; downregulation of interleukin-8 production; negative regulation of IL-8 production
Parent terms: is a negative regulation of cytokine production; is a regulation of interleukin-8 production
Regulates: negatively regulates interleukin-8 production
Aspect: biological process
Evidence codes: IBA biological aspect of ancestor; IEA electronic annotation

Genes annotated directly (1):
- BPI (bactericidal permeability increasing protein): involved in, IBA

Genes annotated directly: involved in, IEA (10):
- PTPN22 (protein tyrosine phosphatase non-receptor type 22)
- TLR6 (toll like receptor 6)
- BCL3 (BCL3 transcription coactivator)
- ANXA4 (annexin A4)
- MAPKBP1 (mitogen-activated protein kinase binding protein 1)
- ELANE (elastase, neutrophil expressed)
- ANXA1 (annexin A1)
- ARRB1 (arrestin beta 1)
- SSC5D (scavenger receptor cysteine rich family member with 5 domains)
- CACTIN (cactin, spliceosome C complex subunit)
